Protein Synthesis: Alanine
Rattus norvegicus, PathWhiz, Enrichment Map gene sets

Identifier: PW120529
Note: members projected from human orthologs

Genes (61):
Aars1, Fau, LOC100360522, Rack1, Rpl10, Rpl11, Rpl13a, Rpl14, Rpl15l2, Rpl17, Rpl18, Rpl18a, Rpl19, Rpl22, Rpl23, Rpl23a, Rpl24, Rpl26, Rpl27, Rpl27a, Rpl28, Rpl3, Rpl30, Rpl31, Rpl32,
Rpl34, Rpl35, Rpl35a, Rpl37, Rpl38l1, Rpl39, Rpl4, Rpl7, Rpl8, Rpl9, Rplp0, Rplp2, Rps10, Rps11, Rps14, Rps15, Rps15a, Rps16l1, Rps18l1, Rps19, Rps2, Rps20, Rps21, Rps23, Rps24,
Rps25, Rps26, Rps27, Rps29, Rps3, Rps3a, Rps5, Rps6, Rps7, Rps8, Rpsa
